Cannabinoid receptors (CNR)
Homo sapiens, HGNC gene groups

The cannabinoid receptors are a class of cell membrane receptors under the G protein-coupled receptor superfamily. As is typical of G protein-coupled receptors, the cannabinoid receptors contain seven transmembrane spanning domains. Cannabinoid receptors are activated by three major groups of ligands, endocannabinoids (produced by the mammalian body), plant cannabinoids (such as THC, produced by the cannabis plant) and synthetic cannabinoids (such as HU-210 ). All of the endocannabinoids and plant cannabinoids are lipophilic, i.e. fat soluble, compounds.  There are currently two known subtypes, termed CB 1 and CB 2. The CB 1 receptor is expressed mainly in the brain ( central nervous system or 'CNS'), but also in the lungs, liver and kidneys. The CB 2 receptor is expressed mainly in the immune system and in hematopoietic cells. Mounting evidence suggests that there are novel cannabinoid receptors that is, non-CB 1 and non-CB 2, which are expressed in endothelial cells and in the CNS. In 2007, the binding of several cannabinoids to a G protein-coupled receptor (GPCR) in the brain was described.   The protein sequences of CB 1 and CB 2 receptors are about 44% similar. When only the transmembrane regions of the receptors are considered, amino acid similarity between the two receptor subtypes is approximately 68%. In addition, minor variations in each receptor have been identified. Cannabinoids bind reversibly and stereo-selectively to the cannabinoid receptors. Subtype selective cannabinoids have been developed which theoretically may have advantages for treatment of certain diseases such as obesity.

Identifier: HGNC group 202
Parent terms: subgroup of Lipid like receptors

Members (2):
- CNR2 (cannabinoid receptor 2)
- CNR1 (cannabinoid receptor 1)
